GO term: dicarboxylic acid transmembrane transporter activity
Species: Candida albicans SC5314
Database: Gene Ontology annotations
Description: Enables the transfer of dicarboxylic acids from one side of a membrane to the other. A dicarboxylic acid is an organic acid with two COOH groups.
Identifier: GO:0005310
Parent terms: is a carboxylic acid transmembrane transporter activity
Child terms with annotated genes: L-glutamate transmembrane transporter activity (4); folic acid transmembrane transporter activity (1); C4-dicarboxylate transmembrane transporter activity (5); oxalate transmembrane transporter activity (2)
Aspect: molecular function
Evidence codes: IMP mutant phenotype

Genes annotated directly (1):
- JEN2 (Jen2p): enables, IMP PMID:19968788

Further genes annotated to more specific terms (10):
AGC1, AVT7, CAALFM_C207580WA, CAALFM_C305380WA, CAALFM_C307850WA, CAALFM_C404250WA, CAALFM_C603390WA, CAALFM_C604110WA, CAALFM_CR05480WA, SFC1
